erythroid lineage cell
Danio rerio, FishEnrichr library Phenotype GeneRIF Predicted zscore

Set type: genes predicted for the term from their co-expression with genes already linked to it

Genes (63):
- ak2 (adenylate kinase 2)
- arf1 (ARF GTPase 1)
- bmp2b (bone morphogenetic protein 2b)
- bmp4 (bone morphogenetic protein 4)
- bms1 (BMS1 ribosome biogenesis factor)
- boc (BOC cell adhesion associated, oncogene regulated)
- cdx4 (caudal type homeobox 4)
- cebpa (CCAAT enhancer binding protein alpha)
- cfl1l (cofilin 1 (non-muscle), like)
- crabp2b (cellular retinoic acid binding protein 2, b)
- creb3l2 (cAMP responsive element binding protein 3 like 2)
- dld (deltaD)
- dlx3b (distal-less homeobox 3b)
- dusp6 (dual specificity phosphatase 6)
- e2f7 (E2F transcription factor 7)
- efnb2b (ephrin B2b)
- eif1axb (eukaryotic translation initiation factor 1A X-linked b)
- enpp2 (ectonucleotide pyrophosphatase/phosphodiesterase 2)
- fbl (fibrillarin rRNA 2'-O-methyltransferase)
- fgf24 (fibroblast growth factor 24)
- fgf3 (fibroblast growth factor 3)
- foxc1a (forkhead box C1a)
- foxc1b (forkhead box C1b)
- foxi1 (forkhead box i1)
- gar1 (GAR1 ribonucleoprotein)
- gata5 (GATA binding protein 5)
- gata6 (GATA binding protein 6)
- gsc (goosecoid)
- her1 (hairy-related 1)
- her8a (hairy-related 8a)
- hes3 (hes family bHLH transcription factor 3)
- hspb1 (heat shock protein family B (small) member 1)
- kri1 (KRI1 homolog)
- lft1 (lefty1)
- metap2b (methionyl aminopeptidase 2b)
- msgn1 (mesogenin 1)
- msna (moesin a)
- myb (MYB proto-oncogene, transcription factor)
- naca (nascent polypeptide associated complex subunit alpha)
- net1 (neuroepithelial cell transforming 1)
- nog1 (noggin 1)
- nom1 (nucleolar protein with MIF4G domain 1)
- nop10 (NOP10 ribonucleoprotein homolog (yeast))
- npsn (nephrosin)
- nxt2 (nuclear transport factor 2-like export factor 2)
- osr1 (odd-skipped related transcription factor 1)
- p4ha2 (procollagen-proline, 2-oxoglutarate 4-dioxygenase (proline 4-hydroxylase), alpha polypeptide 2)
- pes1 (pescadillo ribosomal biogenesis factor 1)
- psenen (presenilin enhancer, gamma-secretase subunit)
- ripply1 (ripply transcriptional repressor 1)
- rpl22 (ribosomal protein L22)
- rpl22l1 (ribosomal protein L22-like 1)
- rpl36 (ribosomal protein L36)
- rps19 (ribosomal protein S19)
- runx3 (RUNX family transcription factor 3)
- ruvbl2 (RuvB-like AAA ATPase 2)
- selenoh (selenoprotein H)
- smo (smoothened, frizzled class receptor)
- tcf7 (transcription factor 7)
- tp63 (tumor protein p63)
- wnt5b (wingless-type MMTV integration site family, member 5b)
- yap1 (Yes1 associated transcriptional regulator)
- ybx1 (Y box binding protein 1)
